Gene list: cdh22
Species: Homo sapiens
Database: Harmonizome dataset GeneRIF Biological Term Annotations
Description: cadherin 22, type 2. This gene is a member of the cadherin superfamily. The gene product is composed of five cadherin repeat domains and a cytoplasmic tail similar to the highly conserved cytoplasmic region of classical cadherins. Expressed predominantly in the brain, this putative calcium-dependent cell adhesion protein may play an important role in morphogenesis and tissue formation in neural and non-neural cells during development and maintenance of the brain and neuroendocrine organs. [provided by RefSeq, Jul 2008] (NCBI Entrez Gene Database, 64405)
Set type: biological term
Association: gene-biological term associations from literature-supported statements describing functions of genes
Measurement: association by literature curation

Genes (2):
CDH22, PTP4A3
